Organism: Rattus norvegicus
Source: Rat Genome Database disease ontology annotations
Evidence codes: ISO sequence orthology

Genes annotated directly (1):
- Slc10a2 (solute carrier family 10 member 2): ISO from CTD

Further genes annotated to more specific terms (1):
- Slc51b (SLC51 subunit beta)

Disease: Primary Bile Acid Malabsorption
Identifier: DOID:9003880
Synonyms: PBAM
Parent terms: is a diarrhea; is a Steatorrhea
Child terms with annotated genes: Primary Bile Acid Malabsorption 2 (1); Primary Bile Acid Malabsorption 1 (1)
